dumpy WBPhenotype:0000583
Caenorhabditis elegans, WormEnrichr library Phenotypes WormBase 2018

Set type: genes associated with a phenotype

Genes (390):
capg-1 hmr-1 eff-1 cus-2 ekl-7 trpp-8 Y47G6A.18 calu-1 eat-6 col-97 ZC262.7 mtm-6 ulp-4 taf-10 ZK1127.5 ccm-3 lrp-1 sdz-30 duox-2 pygo-1 apb-3 unc-32 egl-45 phy-3 Y40B10A.4
sri-55 sas-4 dpy-9 rsp-2 sri-59 unc-38 T26G10.1 hlh-1 emb-11 vps-16 rhgf-2 dpy-23 etr-1 rsp-6 kin-2 klp-20 F52E1.12 cdk-8 dpy-8 unc-76 eif-2Bepsilon unc-33 kin-10 vgln-1 col-17
exoc-8 col-38 phb-2 cog-1 let-49 him-8 rsl-24D1 die-1 rps-17 dpy-18 trmt-6 zyg-8 imp-2 eif-2beta col-176 gtf-2E2 F49C12.12 mdt-22 dpy-28 ifc-2 T25G3.3 col-84 icd-2 noca-1 sqt-3
eif-2Bbeta mgrn-1 epi-1 mel-26 dpy-30 bus-8 Y27F2A.11 rab-1 cap-2 sma-3 lgc-35 sdc-2 bli-5 nlp-48 sec-8 unc-40 egl-28 rbd-1 rgr-1 C03D6.1 dpy-19 bli-4 unc-85 ccf-1 col-183
col-110 let-526 clec-1 unc-39 mag-1 egl-50 rol-6 cpsf-1 R144.3 egl-10 Y11D7A.16 rsa-1 dre-1 let-428 unc-14 lsy-27 srpa-72 unc-62 C32D5.12 cdk-12 col-73 aps-3 bli-3 col-34 spon-1
cdk-4 unc-44 eif-3.G mom-2 let-40 eya-1 Y113G7A.2 sdc-3 ptr-25 mup-1 appg-1 glf-1 dpy-27 col-122 nspd-5 vps-33.1 nhr-23 sex-1 dpy-17 mbk-2 F49C12.11 dlc-1 taf-1 uaf-1 hmp-2
C27F2.10 dpy-14 rps-27A M195.2 hsp-3 col-98 F54D5.5 pat-9 F42A8.1 ceh-13 C39F7.1 hpo-34 glb-12 lin-26 wve-1 F27C1.2 sqt-1 idha-1 unc-100 col-90 unc-89 col-92 mdt-18 lin-41 unc-116
nosr-1 pdi-3 col-94 eat-3 cut-6 lin-42 lin-12 mlt-7 sec-24.2 rsp-4 skpo-1 col-157 cye-1 bir-1 T07F8.4 apm-3 dyrb-1 sma-1 dbd-2 mog-3 doxa-1 T06G6.11 rac-3 unc-119 smgl-2
dpy-11 top-1 rpl-5 col-3 rps-26 col-93 suro-1 W03C9.5 hgrs-1 eaf-1 mdt-30 apa-2 pdi-2 T24B8.7 trpp-3 gex-2 egl-40 smo-1 cuti-1 mog-1 unc-41 nrf-6 snt-2 unc-64 usp-50
gck-4 sup-17 vha-6 unc-53 eif-2gamma umps-1 mdt-11 wbp-11 mex-6 let-19 tsp-15 srz-80 krr-1 rps-29 qid-6 dpy-20 sri-58 larp-1 rps-9 clec-38 F49C5.3 dpy-2 tmem-131 dpy-5 emb-32
Y52B11B.1 rps-12 apd-3 fcho-1 R144.11 cut-3 let-607 gei-17 let-502 eif-3.F let-520 sand-1 sdz-24 bus-19 ceh-27 unc-27 sma-2 fat-3 rol-1 cut-1 unc-120 pun-1 col-154 C25D7.12 abce-1
mboa-6 npp-20 F53G12.18 unc-73 let-611 gfi-2 tmem-39 dpy-26 sptf-3 nstp-3 col-114 lam-1 dpy-21 tfg-1 nkb-1 mdt-17 adn-1 sex-2 tni-1 pole-2 vps-35 spc-1 col-44 W06D12.8 sma-4
sma-6 erm-1 col-117 dpy-4 C49A1.11 fat-5 Y69A2AR.32 din-1 C05C8.5 col-125 egl-18 rac-2 nsy-4 hmg-1.2 wht-2 hbl-1 bus-8A dpy-6 far-1 lsy-21 blmp-1 F32A11.1 T14B4.19 ceh-20 sec-10
gei-13 aha-1 let-381 let-725 dpy-22 kin-18 cut-5 C01B10.11 mab-7 F53A3.7 vps-18 eif-1 rpm-1 let-552 cyh-1 rpl-9 unc-104 wrn-1 dpy-1 rab-7 dpy-10 sqt-2 C48E7.1 egl-27 ptr-4
nmy-1 srv-36 col-155 xol-1 dpy-7 vab-9 fli-1 R07E5.7 vps-39 acaa-2 dao-5 F11A10.5 adt-2 mrck-1 nipi-3 C17B7.4 suco-1 bus-24 unc-51 col-20 csnk-1 hsp-1 dpy-3 vps-20 lido-11
let-421 cel-1 hmg-3 hnd-1 egl-19 kdin-1 dpy-13 pigb-1 tpst-1 thoc-2 unc-4 mig-15 cyp-42A1 mec-14 clpp-1
